Organism: Rattus norvegicus
Source: miEAA, GO Annotations indirect mature

microRNAs (1):
rno-miR-290

microRNA set: mRNA transport (GO:0051028)
